Organism: Homo sapiens
Source: Alliance of Genome Resources disease annotations
Evidence codes: IAGP association of genotype and phenotype

Associated genes (1):
- YME1L1 (YME1 like 1 ATPase): implicated, IAGP

Disease: optic atrophy 11
An optic atrophy characterized by delayed psychomotor development, intellectual disability, ataxia, optic atrophy, and leukoencephalopathy consistent with mitochondrial dysfunction that has material basis in homozygous or compound heterozygous mutation in the YME1L1 gene on chromosome 10p12.1.
Identifier: DOID:0111436
Synonyms: OPA11
Parent terms: is a autosomal recessive disease; is a Hereditary Optic Atrophies
